Set: spherical high-density lipoprotein particle
Species: Homo sapiens
Database: Harmonizome dataset GO Cellular Component Annotations 2023
Description: A mature high-density lipoprotein (HDL) particle, converted from discoidal HDL particles following the esterification of cholesterol in the particle by phosphatidylcholine-sterol O-acyltransferase (lecithin cholesterol acyltransferase; LCAT). (Gene Ontology, GO_0034366)
Link: http://amigo.geneontology.org/amigo/term/GO:0034366
Set type: cellular component
Association: gene-cellular component associations from curated gene annotations
Measurement: association by literature curation

Genes (8):
CLU, APOC2, APOM, APOC3, APOA2, HPR, APOA1, PON1
